Organism: Gallus gallus
Source: Gene Ontology annotations
Aspect: cellular component
Evidence codes: IEA electronic annotation

Genes annotated directly (2):
- CDK5R1: part of, IEA
- CDK5R2: part of, IEA

GO term: protein kinase 5 complex
A protein complex that has protein serine/threonine kinase activity; in mammals composed of catalytic subunit CDK5 and regulatory subunits CDK5R1 or CDK5R2. Contrary to its gene symbol, CDK5 is not cyclin-dependent.
Identifier: GO:0016533
Parent terms: is a serine/threonine protein kinase complex
